Organism: Homo sapiens
Source: miEAA, NPInter mature

microRNAs (3):
hsa-miR-1306-3p, hsa-miR-141-3p, hsa-miR-200a-3p

microRNA set: TREH
